# bilateral sensorineural hearing impairment

Organism: Homo sapiens
Source: Harmonizome dataset HPO Gene-Disease Associations
Set type: phenotype
Association: gene-phenotype associations by mapping disease genes to disease phenotypes
Measurement: association by data aggregation

A bilateral form of sensorineural hearing impairment. (Human Phenotype Ontology, HP_0008619)

Genes (9):
- ACOX1 (acyl-CoA oxidase 1)
- ACTG1 (actin gamma 1)
- ATP6V0A4 (ATPase H+ transporting V0 subunit a4)
- CHSY1 (chondroitin sulfate synthase 1)
- DSPP (dentin sialophosphoprotein)
- MITF (melanocyte inducing transcription factor)
- MYH9 (myosin heavy chain 9)
- MYO7A (myosin VIIA)
- TBC1D24 (TBC1 domain family member 24)

Link: http://compbio.charite.de/hpoweb/showterm?id=HP:0008619
